positive regulation of cell communication by electrical coupling involved in cardiac conduction
Canis lupus familiaris, Gene Ontology annotations

Any process that activates or increases the frequency, rate or extent of cell communication by electrical coupling involved in cardiac conduction.

Identifier: GO:1901846
Synonyms: up regulation of cell communication by electrical coupling involved in cardiac conduction; up-regulation of cell communication by electrical coupling involved in cardiac conduction; upregulation of cell communication by electrical coupling involved in cardiac conduction
Parent terms: is a positive regulation of cell communication by electrical coupling; is a regulation of cell communication by electrical coupling involved in cardiac conduction
Regulates: positively regulates cell communication by electrical coupling involved in cardiac conduction
Aspect: biological process
Evidence codes: IDA direct assay

Genes annotated directly (1):
- TRDN (triadin): involved in, IDA (occurs in cardiac muscle cell) PMID:15731460
